Organism: Homo sapiens
Source: miEAA, miRTarBase mature

microRNAs (1):
hsa-miR-142-3p

microRNA set: HSFY2
